GO term: xenobiotic detoxification by transmembrane export across the plasma membrane
Species: Gallus gallus
Database: Gene Ontology annotations
Description: A process that reduces or removes the toxicity of a xenobiotic by exporting it outside the cell.
Identifier: GO:1990961
Parent terms: is a xenobiotic export from cell; is a export across plasma membrane; part of detoxification
Aspect: biological process
Evidence codes: IBA biological aspect of ancestor; IEA electronic annotation

Genes annotated directly (1):
- SLC22A18 (solute carrier family 22 member 18): involved in, IBA; IEA

Genes annotated directly: involved in, IEA (5):
ABCB1LA, OSCP1, RALBP1, SLC47A1, SLC47A2
